Organism: Mus musculus
Source: miEAA, GO Annotations indirect mature

microRNAs (7):
mmu-miR-129-5p, mmu-miR-15a-5p, mmu-miR-181a-5p, mmu-miR-190a-5p, mmu-miR-324-3p, mmu-miR-33-5p, mmu-miR-5101

microRNA set: histone reader activity (GO:0140566)
